# Memory B cell, Nose

Organism: Homo sapiens
Source: CellMarker 2.0
Tissue: Nose
Condition: normal

Marker genes (2):
- MS4A1 (membrane spanning 4-domains A1): reported as CD20; experiment (PMID 34253636)
- CD19 (CD19 molecule): experiment (PMID 34253636)

Cell Ontology: CL:0000787
Papers: PD-1 + CXCR5 - CD4 + Th-CXCL13 cell subset drives B cells into tertiary lymphoid structures of nasopharyngeal carcinoma. Journal for immunotherapy of cancer 2021 (PMID 34253636)
